Organism: Homo sapiens
Source: Rat Genome Database disease ontology annotations
Evidence codes: EXP inferred from experiment; IAGP association of genotype and phenotype; ISO sequence orthology; ISS sequence or structural similarity

Genes annotated directly (6):
- RBPJ (recombination signal binding protein for immunoglobulin kappa J region): EXP from CTD
- DOCK6 (dedicator of cytokinesis 6): EXP from CTD; IAGP from ClinVar PMID:21820096; IAGP from ClinVar PMID:25741868; 1 more
- NOTCH1 (notch receptor 1): EXP from CTD; IAGP from ClinVar; IAGP from ClinVar PMID:25741868
- DLL4 (delta like canonical Notch ligand 4): EXP from CTD; IAGP from ClinVar PMID:26299364; ISO PMID:33899511; 1 more
- EOGT (EGF domain specific O-linked N-acetylglucosamine transferase): EXP from CTD; IAGP from ClinVar PMID:25741868
- ARHGAP31 (Rho GTPase activating protein 31): EXP from CTD; IAGP from ClinVar PMID:25741868

Further genes annotated to more specific terms (1):
- LOC126860794

Disease: Adams-Oliver syndrome
A syndrome characterized by defects of the scalp (aplasia cutis congenita), abnormalities of the fingers, toes, arms and legs.
Identifier: DOID:0060227
Synonyms: absence defect of limbs, scalp, and skull; AOS; aplasia cutis congenita, congenital heart defect, and frontonasal cysts; aplasia cutis congenita with terminal transverse limb defects; aplasia cutis of the scalp; congenital defect of skull and scalp
Parent terms: is a ectodermal dysplasia; is a syndrome; is a scalp dermatosis; is a Congenital Limb Deformities
Child terms with annotated genes: Adams-Oliver syndrome 3 (1); Adams-Oliver syndrome 1 (1); Adams-Oliver syndrome 2 (2); Adams-Oliver syndrome 4 (1); Adams-Oliver syndrome 5 (2); Adams-Oliver syndrome 6 (1)
